Disease: hairy cell leukemia
Species: Danio rerio
Database: Alliance of Genome Resources disease annotations
Description: A chronic lymphocytic leukemia that is characterized by over production of B cells (lymphocytes) by the bone marrow where the B cells appear hairy under a microscope.
Identifier: DOID:285
Synonyms: hairy cell leukemias; Leukemic Reticuloendothelioses; leukemic reticuloendotheliosis
Parent terms: is a chronic lymphocytic leukemia
Evidence codes: IEA electronic annotation

Associated genes (3):
- gpx1a (glutathione peroxidase 1a): implicated via orthology, IEA based on GPX1 (Hsa)
- gpx1b (glutathione peroxidase 1b): implicated via orthology, IEA based on GPX1 (Hsa)
- il1fma (interleukin-1 family member A): marker via orthology, IEA based on IL1RN (Hsa)
